nucleoside triphosphate diphosphatase activity
Dictyostelium discoideum, Gene Ontology annotations

Catalysis of the reaction: a nucleoside triphosphate + H2O = a nucleotide + H+ + diphosphate.

Identifier: GO:0047429
Synonyms: nucleoside-triphosphate diphosphatase activity; nucleoside-triphosphate diphosphohydrolase activity; nucleoside-triphosphate pyrophosphatase activity
Parent terms: is a pyrophosphatase activity
Child terms with annotated genes: dUTP diphosphatase activity (1); 8-oxo-7,8-dihydroguanosine triphosphate pyrophosphatase activity (1); 8-oxo-7,8-dihydrodeoxyguanosine triphosphate pyrophosphatase activity (1); dITP diphosphatase activity (1); ITP diphosphatase activity (1); XTP diphosphatase activity (1)
Aspect: molecular function
Evidence codes: IBA biological aspect of ancestor; IEA electronic annotation; ISS sequence or structural similarity

Genes annotated directly (3):
- DDB_G0267852 (hypothetical protein): enables, IEA; IBA
- DDB_G0281937 (maf family protein): enables, IEA; IBA
- itpa (inosine triphosphatase): enables, IEA; ISS

Further genes annotated to more specific terms (2):
- dut (dUTP diphosphatase)
- MTH (7,8-dihydro-8-oxoguanine triphosphatase)
